Multicystic renal dysplasia bilateral
Homo sapiens, Enrichr library Rare Diseases AutoRIF ARCHS4 Predictions

Set type: genes associated with a disease
Resource: https://amp.pharm.mssm.edu/geneshot/

Genes (200):
A1CF, A2M, ABCC2, ABCC6, ABCG8, ACOX2, ACSS3, ADH6, AGFG2, AGT, AGXT, AGXT2, AHSG, ALB, ALDH2, ALDH4A1, AMBP, ANG, ANGPTL8, APOA2, APOA5, APOB, APOC1, APOC2, APOC4-APOC2,
APOH, APOM, AQP1, AQP2, ARHGEF10L, ARHGEF16, ARSL, ASGR1, ASGR2, ASL, ATRN, BCAM, BCL2L2, BHMT, BHMT2, BOK, BPIFB2, C2orf72, C3, C4A, C4B, C4B_2, C5, CARD10, CDC42BPB,
CDC42EP1, CDH16, CDK18, CERS2, CES1, CFB, CFI, CLCNKA, COL18A1, COL27A1, CP, CPB2, CTNND1, CYP4A11, CYS1, DAB2IP, DEFB1, DUSP9, ENTPD5, EPB41L2, EPHX1, EPS8L2, ERBB3, F11, F2,
F5, F7, FABP1, FGA, FGB, FGFR4, FGG, FGL1, FMO5, FTCD, FZD4, G6PC1, GAL3ST1, GATM, GCKR, GJB1, GLTPD2, GLUD1, GLYAT, GPC3, GPT2, HGD, HGFAC, HLF, HNF4A,
HNMT, HPD, HPN, HPR, HYAL1, IGF2, IGFBP1, INF2, ITIH1, ITIH2, ITIH3, KCNJ1, KNG1, LGALS3BP, LRP5, MAOB, MAT1A, MLXIPL, MST1, MST1L, MST1P2, MYRF, NAT8, NFE2L1, NOMO1,
NR0B2, NR1H4, NUCB1, OAF, ORM1, ORM2, P4HB, PAH, PC, PCK1, PCK2, PCSK6, PCYT2, PKHD1, PLG, PLXNB1, PLXNB2, POR, PROC, PRODH2, PROS1, PTH1R, RAB17, RBP4, RNF128,
RRBP1, RTKN, RUSF1, SEC16B, SELENOP, SEMA4G, SERPINA1, SERPINA11, SERPINA3, SERPINA4, SERPINA5, SERPINA7, SERPIND1, SERPINF1, SERPINF2, SERPING1, SLC12A1, SLC12A4, SLC13A5, SLC17A1, SLC17A3, SLC17A4, SLC22A12, SLC22A31, SLC2A2,
SLC34A1, SLC38A3, SLC39A14, SLC39A7, SLC5A9, SLCO2B1, SMLR1, SNTB1, SNX33, SPTBN1, TF, TJP2, TM4SF5, TM9SF4, TMEM37, TMEM63B, TMPRSS6, TMT1A, TNS3, UGT1A9, UGT2B10, UGT2B7, UMOD, VTN, VWA1
